purinergic
Homo sapiens, Harmonizome dataset GeneRIF Biological Term Annotations

Set type: biological term
Association: gene-biological term associations from literature-supported statements describing functions of genes
Measurement: association by literature curation

Genes (47):
ADAM10 ADAM17 ADCY5 ADORA1 APP CAMP CASK CLCN3 EGFR ENTPD1 ENTPD3 EZR GABRA1 GPR17 HBEGF HPRT1 IFNG ITGA2B ITGB3 KCNQ1 KLRB1 MAPK1 MAPK14 MAPK3 MSN
NOS3 NT5E P2RX2 P2RX4 P2RX5 P2RX7 P2RY1 P2RY11 P2RY12 P2RY13 P2RY2 P2RY6 PANX1 PRKCD PTGS2 RDX RELA RGS2 SLC17A9 SPINK9 SRC TRPC7
